GO term: bud dilation involved in lung branching
Species: Homo sapiens
Database: Gene Ontology annotations
Description: The process in which a bud in the lung increases radially.
Identifier: GO:0060503
Synonyms: bud expansion
Parent terms: is a axis elongation; part of epithelial tube branching involved in lung morphogenesis
Aspect: biological process
Evidence codes: IDA direct assay

Genes annotated directly (1):
- BMP4 (bone morphogenetic protein 4): acts upstream of or within, IDA PMID:8674409
